# SOX6 (SRY-box transcription factor 6)

Organism: Homo sapiens
Source: ChEA3 tissue library, circulatory
Content: genes co-expressed with the factor in samples of this tissue

Co-expressed genes (300):
TRMT9B, RGS6, PPP1R12B, ZNF91, MYOM3, GARNL3, TTN, SYNPO2L, PLEKHA5, FPGT-TNNI3K, L3MBTL4, LCLAT1, ZNF529, CORIN, PXDNL, NHLRC2, MUC20, TLCD4, BCO2, ZNF154, FGF13, CD180, KCNV1, DLG2, ACOT11,
ZBTB20, C4BPB, ATP1A2, HEYL, GRIA1, PPM1A, PPM1L, ZDHHC15, MTRFR, TRDN, MGAT4C, DPY19L2P1, ANKLE1, RP11-358D17.1, STK33, GAB1, DMD, ARHGEF9, CTD-2311M21.2, CYB5R5, DPY19L2P2, OPHN1, SGCD, MPPED2, CAPS2,
RCAN2, EFCAB6, SPATA6, KCNJ5, RGMA, NXNL2, CCDC125, ATP10B, ST8SIA5, TAC4, MLYCD, ACSS3, KANSL1L, RABGAP1L, ZNF471, CLN5, ANO5, CCDC30, TMEM182, PDE4DIP, CCDC171, CCDC122, RP11-504P24.3, CDKL5, GALR1,
PGM5, SLMAP, ZNF480, BMS1P1, ABI2, STARD9, ZNF37A, DPY19L2, RP11-455G16.1, PCDHA4, RP11-420K10.1, MAGI2, CARINH, FAM47E, NRXN1, TPRXL, ATP1B2, LRRTM2, MAOB, XKR4, ZNF445, SHC4, ESRRG, ZNF680, CTD-2554C21.2,
POU5F2, ZNF780B, CCDC83, CACNA1C, WTIP, ABCC9, NUDT16L2P, AP000857.2, NOPCHAP1, NEBL, ZNF670-ZNF695, SOX5, TMC2, DPH6, INTU, GAS7, CNTNAP2, ZNF546, SPATA6L, CCDC169, CFAP69, TRAPPC3L, SLC16A12, WDPCP, NFIA,
DIP2C-AS1, PPARGC1B, LECT2, ASB3, RRAGD, LDB3, C8orf34, B3GAT1, ZNF814, TPH2, ZC3H11D, ABCA10, SYNPO2, ENPEP, EFHC1, SSBP2, IGFL4, ZSCAN30, RP11-415I12.2, POTEC, PPP2R2B, FRK, REEP1, UTS2B, RP11-307A17.2,
AL023806.1, DYNAP, ADCY1, FTO, FAM241A, RAB21, INPP4B, UNC80, ERBB4, AKAP19, ARHGAP5, EPPIN, ORC4, RPAP2, UBN2, AC024560.3, XRCC2, WFDC1, ATP9B, PRKAA2, ZNF483, KATNAL2, FGF12, FSIP2, HTN1,
ZNF891, L2HGDH, CYP46A1, AC074367.1, HIPK3, MTND1P16, CCDC148, KLF8, FAM228B, RP11-33B1.1, GADL1, ADCY2, STOX2, UNC45B, RP5-1063M23.3, VNN3P, AP002962.1, RP11-453N18.1, TMEM212, RP11-9J18.1, ASPA, ANKRD20A19P, CASQ2, SHISA9, ADH4,
PRDM5, LINC02898, KIAA1328, MIPOL1, MYOT, SULT1C5P, RP11-749H20.3, SRD5A1, AC024067.1, PRDM7, BLOC1S6, ZNF347, ZNF280D, ZNF431, SCART1, TMEM45A, KPNA5, OLA1P3, KBTBD12, SPP2, RPS4XP5, SHPRH, CATSPER2, ACSBG1, STK3,
TAS2R13, SPTLC3, TIMM23B, ZNF562, RHEBP3, BEST3, CYP4F11, TMEM116, JPH2, ACSM2A, KIAA0825, AOPEP, SZT2, PDE6A, TET1, ASB4, PGBD2, CA5B, ERVW-1, ZNF774, PROX1, TMEM236, CSMD3, GLB1L3, KRT8P24,
COL28A1, NEDD4, QKI, SLC27A5, DRC8, STYXL2, ABO, CECR7, AKR1B15, RDH16, CMYA5, SPTB, LASP1NB, ZNF383, SORCS1, GABPB2, KCNIP2, GPR155, MB, AC008072.1, DPY19L1P1, RP11-701H24.9, DAPK2, ZNF44, FYB2,
MCF2L, JAM2, TECRL, INO80D, FILIP1, DDHD1, EYS, CREB5, DTNA, KIR3DX1, FBXO15, TAS2R30, PLN, MCF2L2, PLEKHA7, GUCY2C, ZNF793, FITM2, DES, PPP1R9A, TEX9, SEMA6A, ZNF37BP, PEG3, LRRTM3
